Organism: Homo sapiens
Source: Enrichr library HMDB Metabolites
Set type: enzymes and proteins linked to a metabolite
Resource: http://www.hmdb.ca/downloads

Genes (169):
ABCB10, ABCB6, ABCB7, ALAD, ALAS1, ALAS2, AMBP, AOX1, BLVRA, BLVRB, CAT, CBS, CD163, CDC37, COX10, COX15, COX5A, CPOX, CYB561, CYB561A3, CYB561D1, CYB561D2, CYB5A, CYB5B, CYB5D1,
CYB5D2, CYB5R4, CYBA, CYBB, CYBRD1, CYC1, CYCS, CYGB, CYP11A1, CYP11B1, CYP11B2, CYP17A1, CYP19A1, CYP1A1, CYP1A2, CYP1B1, CYP21A2, CYP24A1, CYP26A1, CYP26B1, CYP26C1, CYP27A1, CYP27B1, CYP27C1, CYP2A13,
CYP2A6, CYP2A7, CYP2B6, CYP2C18, CYP2C19, CYP2C8, CYP2C9, CYP2D6, CYP2E1, CYP2F1, CYP2J2, CYP2R1, CYP2S1, CYP2U1, CYP2W1, CYP39A1, CYP3A4, CYP3A43, CYP3A5, CYP3A7, CYP46A1, CYP4A11, CYP4A22, CYP4B1, CYP4F11,
CYP4F12, CYP4F2, CYP4F22, CYP4F3, CYP4F8, CYP4V2, CYP4X1, CYP4Z1, CYP51A1, CYP7A1, CYP7B1, CYP8B1, DKFZP762M2311, EIF2AK1, EPX, FA2H, FADS2, FADS3, FECH, FLVCR1, FXN, GUCY1B1, GUCY1B2, HBA1, HBB,
HBD, HBE1, HBG1, HBG2, HBM, HBQ1, HBZ, HCCS, HCP1, HEBP1, HEBP2, HERC2, HFE, HMBS, HMOX1, HMOX2, HPX, HRG, IDO1, IDO2, KCNMA1, LPO, MB, MPO, MT-CO1,
MT-CYB, NENF, NFE2, NFE2L1, NGB, NOS1, NOS2, NOS3, NOX1, NOX4, NOX5, NRF1, PGRMC1, PGRMC2, POR, PPOX, PRDM2, PRDX6, PTGIS, PTGS1, PTGS2, PXDN, RSAD2, SDHC, SDHD,
SLC25A28, SLC25A37, SLC48A1, STEAP1, STEAP2, STEAP3, STEAP4, SUCLA2, SUOX, TBXAS1, TDO2, TF, TPO, TSPO, UQCR10, UQCRH, UROD, UROS, ZNF554

Gene set: C34H34N4O4.Fe (HMDB03178)
